Disease: central pontine myelinolysis
Species: Drosophila melanogaster
Database: Alliance of Genome Resources disease annotations
Description: A demyelination disease that is characterized by severe damage to the myelin sheath of the pons' nerve cells and has symptom acute paralysis, has symptom dysphagia, and has symptom dysarthria.
Identifier: DOID:636
Synonyms: central pontine myelinoclasis; extrapontine myelinoclases; extrapontine myelinoclasis; extrapontine myelinolysis; osmotic demyelination syndrome
Parent terms: is a demyelinating disease; is a Metabolic Brain Diseases
Evidence codes: IEA electronic annotation

Associated genes (6):
- bib (big brain): marker via orthology, IEA based on AQP1 (Hsa), AQP4 (Hsa)
- Drip (drip): marker via orthology, IEA based on AQP1 (Hsa), AQP4 (Hsa)
- Eglp1 (Entomoglyceroporin 1): marker via orthology, IEA based on AQP4 (Hsa)
- Eglp2 (Entomoglyceroporin 2): marker via orthology, IEA based on AQP1 (Hsa), AQP4 (Hsa)
- Eglp4 (Entomoglyceroporin 4): marker via orthology, IEA based on AQP1 (Hsa), AQP4 (Hsa)
- Prip (prip): marker via orthology, IEA based on AQP1 (Hsa)
